Organism: Mus musculus
Source: miEAA, miRPathDB GO Biological process mature

microRNAs (2):
mmu-miR-503-5p, mmu-miR-664-3p

microRNA set: regulation of blood pressure
